tibia metaphysis
Mus musculus, Alliance of Genome Resources curated wild-type expression

Identifier: EMAPA:37772
Parent terms: part of tibia
Aspect: anatomical structure

Genes expressed here (3):
- Col2a1 (collagen, type II, alpha 1): (TS28, immunohistochemistry) PMID:22248926
- Fabp5 (fatty acid binding protein 5, epidermal): (TS28, RT-PCR) PMID:24879443; (TS28, immunohistochemistry) PMID:24879443
- Atf5 (activating transcription factor 5): (TS28, RNA in situ) PMID:19712269
